# picolinic acid

Organism: Homo sapiens
Source: DSigDB
Evidence: PubChem bioassay activity

Targets (4):
- BAZ2B (bromodomain adjacent to zinc finger domain 2B): Potency 2.8184 uM
- L3MBTL1 (L3MBTL histone methyl-lysine binding protein 1): Potency 14.1254 uM
- EHMT2 (euchromatic histone lysine methyltransferase 2): Potency 0.5623 uM
- RBBP8 (RB binding protein 8, endonuclease)
